abnormal cd8-positive, alpha-beta memory t cell morphology
Mus musculus (genes given as human orthologs), Harmonizome dataset MPO Gene-Phenotype Associations

any structural anomaly of a CD8-positive, alpha-beta T cell with memory phenotype indicated by being CD45RO and CD127-positive, or also described as being CD25-negative, CD44-high, and CD122- high (Mammalian Phenotype Ontology, MP_0010837)

Link: http://www.informatics.jax.org/searches/Phat.cgi?id=MP:0010837
Set type: phenotype
Association: gene-phenotype associations from phenotyping studies of knockout mice
Measurement: association by various assays depending on phenotype

Genes (13):
- GCLC (glutamate-cysteine ligase catalytic subunit)
- SYK (spleen associated tyrosine kinase)
- PTPN22 (protein tyrosine phosphatase non-receptor type 22)
- KMT5B (lysine methyltransferase 5B)
- ARL4D (ARF like GTPase 4D)
- ZNF335 (zinc finger protein 335)
- SGMS1 (sphingomyelin synthase 1)
- BACH2 (BACH transcriptional regulator 2)
- DCK (deoxycytidine kinase)
- KAZN (kazrin, periplakin interacting protein)
- FBXO7 (F-box protein 7)
- LAIR1 (leukocyte associated immunoglobulin like receptor 1)
- NCR1 (natural cytotoxicity triggering receptor 1)
